# PMC3001303__F1

Organism: Homo sapiens
Source: Harmonizome dataset PFOCR Pathway Figure Associations 2024
Set type: pathway
Association: protein-pathway associations extracted from figures in published literature
Measurement: association by literature curation

mTOR signalling pathway (Pathway Figure Optical Character Recognition, )

Genes (7):
IRS1, MLST8, MTOR, PTEN, RHEB, RICTOR, TSC2

Study: PMC3001303
Link: https://pfocr.wikipathways.org/figures/PMC3001303__F1.html
